# SRGAP3-AS2

Organism: Homo sapiens
Source: Enrichr library lncHUB lncRNA Co-Expression
Set type: genes whose expression correlates most with the named gene across public RNA-seq samples
Resource: https://amp.pharm.mssm.edu/lnchub/

Genes (100):
- CCDC78 (coiled-coil domain containing 78)
- DNAI2 (dynein axonemal intermediate chain 2)
- DTHD1 (death domain containing 1)
- DRC2 (dynein regulatory complex subunit 2)
- CFAP107 (cilia and flagella associated protein 107)
- TEKT2 (tektin 2)
- CLXN (calaxin)
- CFAP144 (cilia and flagella associated protein 144)
- CCDC17 (coiled-coil domain containing 17)
- C11orf97 (chromosome 11 open reading frame 97)
- RIBC1 (RIB43A domain with coiled-coils 1)
- CATSPERD (catsper channel auxiliary subunit delta)
- CIMAP3 (ciliary microtubule associated protein 3)
- CDHR3 (cadherin related family member 3)
- DNAI1 (dynein axonemal intermediate chain 1)
- ZBBX (zinc finger B-box domain containing)
- ODAD4 (outer dynein arm docking complex subunit 4)
- CFAP99 (cilia and flagella associated protein 99)
- CIMIP6 (ciliary microtubule inner protein 6)
- LRRC23 (leucine rich repeat containing 23)
- CFAP184 (cilia and flagella associated protein 184)
- DNAAF6 (dynein axonemal assembly factor 6)
- CFAP45 (cilia and flagella associated protein 45)
- TMEM212 (transmembrane protein 212)
- DRC1 (dynein regulatory complex subunit 1)
- CFAP53 (cilia and flagella associated protein 53)
- LRRC71 (leucine rich repeat containing 71)
- DRC7 (dynein regulatory complex subunit 7)
- TPPP3 (tubulin polymerization promoting protein family member 3)
- CFAP141 (cilia and flagella associated protein 141)
- DNAAF1 (dynein axonemal assembly factor 1)
- CNGA4 (cyclic nucleotide gated channel subunit alpha 4)
- LRRC46 (leucine rich repeat containing 46)
- TEKT1 (tektin 1)
- TEKT4 (tektin 4)
- C1orf87 (chromosome 1 open reading frame 87)
- DYDC2 (DPY30 domain containing 2)
- SNTN (sentan, cilia apical structure protein)
- LOC102723475 (potassium voltage-gated channel subfamily E regulatory subunit 1B)
- TMEM190 (transmembrane protein 190)
- DNAH10 (dynein axonemal heavy chain 10)
- CFAP299 (cilia and flagella associated protein 299)
- SPMIP6 (sperm microtubule inner protein 6)
- LDLRAD1 (low density lipoprotein receptor class A domain containing 1)
- GAS2L2 (growth arrest specific 2 like 2)
- CFAP206 (cilia and flagella associated protein 206)
- AKAP14 (A-kinase anchoring protein 14)
- MORN5 (MORN repeat containing 5)
- ARMC3 (armadillo repeat containing 3)
- RSPH4A (radial spoke head component 4A)
- CDHR4 (cadherin related family member 4)
- VWA3B (von Willebrand factor A domain containing 3B)
- ZMYND10 (zinc finger MYND-type containing 10)
- LRRC43 (leucine rich repeat containing 43)
- CFAP161 (cilia and flagella associated protein 161)
- LRRC74B (leucine rich repeat containing 74B)
- APOBEC4 (apolipoprotein B mRNA editing enzyme catalytic polypeptide like 4)
- DYNLRB2 (dynein light chain roadblock-type 2)
- CFAP276 (cilia and flagella associated protein 276)
- CROCC2 (ciliary rootlet coiled-coil, rootletin family member 2)
- MAP3K19 (mitogen-activated protein kinase kinase kinase 19)
- SAXO2 (stabilizer of axonemal microtubules 2)
- C11orf16 (chromosome 11 open reading frame 16)
- DNAH9 (dynein axonemal heavy chain 9)
- DNAAF3 (dynein axonemal assembly factor 3)
- WDR38 (WD repeat domain 38)
- CFAP65 (cilia and flagella associated protein 65)
- ROPN1L (rhophilin associated tail protein 1 like)
- HOATZ (HOATZ cilia and flagella associated protein)
- CFAP263 (cilia and flagella associated protein 263)
- C6orf118 (chromosome 6 open reading frame 118)
- TOGARAM2 (TOG array regulator of axonemal microtubules 2)
- MROH9 (maestro heat like repeat family member 9)
- CFAP52 (cilia and flagella associated protein 52)
- FAM216B (family with sequence similarity 216 member B)
- TUBA4B (tubulin alpha 4b)
- CFAP77 (cilia and flagella associated protein 77)
- PIERCE1 (piercer of microtubule wall 1)
- DCDC2B (doublecortin domain containing 2B)
- LRRC10B (leucine rich repeat containing 10B)
- AK7 (adenylate kinase 7)
- STOML3 (stomatin like 3)
- CIBAR2 (CBY1 interacting BAR domain containing 2)
- DNAH12 (dynein axonemal heavy chain 12)
- CFAP100 (cilia and flagella associated protein 100)
- DNAAF8 (dynein axonemal assembly factor 8)
- CAPSL (calcyphosine like)
- LRRC18 (leucine rich repeat containing 18)
- SAXO4 (stabilizer of axonemal microtubules 4)
- DNAH3 (dynein axonemal heavy chain 3)
- ODAD1 (outer dynein arm docking complex subunit 1)
- ANKRD66 (ankyrin repeat domain 66)
- CIMIP1 (ciliary microtubule inner protein 1)
- RSPH1 (radial spoke head component 1)
- CFAP57 (cilia and flagella associated protein 57)
- ADGB (androglobin)
- FAM81B (family with sequence similarity 81 member B)
- CFAP43 (cilia and flagella associated protein 43)
- CFAP97D2 (CFAP97 domain containing 2)
- CFAP90 (cilia and flagella associated protein 90)
